Organism: Homo sapiens
Source: Harmonizome dataset PFOCR Pathway Figure Associations 2024
Set type: pathway
Association: protein-pathway associations extracted from figures in published literature
Measurement: association by literature curation

Genes (19):
- ASL (argininosuccinate lyase)
- BTK (Bruton tyrosine kinase)
- CD14 (CD14 molecule)
- DAO (D-amino acid oxidase)
- DAXX (death domain associated protein)
- ECSIT (ECSIT signaling integrator)
- EGF (epidermal growth factor)
- FAS (Fas cell surface death receptor)
- FAT4 (FAT atypical cadherin 4)
- FLNA (filamin A)
- MAX (MYC associated transcriptional regulator X)
- MEF2C (myocyte enhancer factor 2C)
- MPI (mannose phosphate isomerase)
- NLK (nemo like kinase)
- SRF (serum response factor)
- TAB2 (TGF-beta activated kinase 1 (MAP3K7) binding protein 2)
- TNF (tumor necrosis factor)
- TRADD (TNFRSF1A associated via death domain)
- TRAF2 (TNF receptor associated factor 2)

Set: PMC11049046__F5
KEGG pathway of the MAPK signaling pathway with target genes of our known miRNAs shown in red stars and targets of novel miRNA NC_060925 (Pathway Figure Optical Character Recognition, )
Study: PMC11049046
Link: https://pfocr.wikipathways.org/figures/PMC11049046__F5.html
